Organism: Homo sapiens
Source: miEAA, miRWalk GO mature

microRNAs (21):
- hsa-let-7b-5p
- hsa-miR-1-3p
- hsa-miR-148b-3p
- hsa-miR-149-5p
- hsa-miR-151a-3p
- hsa-miR-17-5p
- hsa-miR-18a-5p
- hsa-miR-18b-5p
- hsa-miR-19a-3p
- hsa-miR-221-3p
- hsa-miR-222-3p
- hsa-miR-30a-5p
- hsa-miR-361-5p
- hsa-miR-424-5p
- hsa-miR-484
- hsa-miR-615-3p
- hsa-miR-769-3p
- hsa-miR-877-3p
- hsa-miR-9-5p
- hsa-miR-92a-3p
- hsa-miR-92b-3p

microRNA set: GO0031491 nucleosome binding
